Organism: Homo sapiens
Source: GenCC gene-disease validity submissions

Genes (1):
- WARS2 (tryptophanyl tRNA synthetase 2, mitochondrial): strong (autosomal recessive, Labcorp Genetics (formerly Invitae)) PMID:23236339 PMID:28236339; strong (autosomal recessive, PanelApp Australia) PMID:28236339 PMID:28650581; supportive (autosomal recessive, Orphanet) PMID:28236339 PMID:29783990

Disease: neurodevelopmental disorder, mitochondrial, with abnormal movements and lactic acidosis, with or without seizures
Identifier: MONDO:0060578
